RP neuron
Drosophila melanogaster, FlyBase phenotype annotations (phenotypic class, or the anatomical structure affected)

Neuron of the embryonic/larval CNS. The RP neurons are mainly motor neurons. An RP motor neuron innervates each of muscles 2, 3, 6, 7, 11, 12, 13, 14, 19, 20, 28 and 30. RP2sib is the only RP neuron not to be a motor neuron.

Identifier: FBbt:00001451
Parent terms: is a larval neuron; part of larval ventral nerve cord
Child terms with annotated genes: larval VO2 motor neuron (11); larval RP2 motor neuron (67); RP2sib neuron (25); larval VL3/4 motor neuron (22); larval VO1 motor neuron (4); larval RP5 motor neuron (3)

Genes whose perturbation gives this phenotype (3):
- ena (enabled): ena<GC5> PMID:10069336; ena<GC8> PMID:10069336
- HGTX (HGTX): HGTX<D25> PMID:15456721
- Ptp69D (Protein tyrosine phosphatase 69D): Ptp69D<2> PMID:8598046; Ptp69D<1> PMID:8598046; Ptp69D<3> PMID:8598046

Further genes annotated to more specific terms (89):
pins, Fas3, Delta, orb2, eve, side, sav, prd, rho, ex, slp1, spdo, D, gsb-n, Atg7, Galphai, arm, ko, pum, dnc, Egfr, mir-8, Dr, Ppt1, Rho1,
Ace, Adf1, kuz, N, trio, ago, robo1, Rca1, gsb, Cdk1, shot, Ca-alpha1D, fz, mid, slp2, Eaat1, Con, lbm, nub, numb, Ptp52F, wts, insc, fra, Abl,
Tl, beta-Spec, mam, mats, Fas2, Hem, SoxN, caps, wg, pros, klu, pygo, hb, jus, sim, if, gui, dock, brat, ft, ChAT, stg, pdm2, CycE, Stacl,
ind, comm, Su(H), sli, Alh, kay, jumu, CycA, ptc, Sema2a, SCAR, hkb, RyR, vnd
